# Regulatory T(Treg) cell, Undefined

Organism: Mus musculus
Source: CellMarker 2.0
Tissue: Undefined
Condition: normal

Marker genes (7):
- Cd4 (CD4 antigen): experiment (PMID 34253061)
- Ctla4 (cytotoxic T-lymphocyte-associated protein 4): review (PMID 32362900)
- Foxp3 (forkhead box P3): experiment (PMID 34253061)
- Ikzf2 (IKAROS family zinc finger 2): reported as Helios; review (PMID 32362900)
- Il2ra (interleukin 2 receptor, alpha chain): reported as CD25; review (PMID 32362900)
- NRP-1: review (PMID 32362900)
- Tnfrsf18 (tumor necrosis factor receptor superfamily, member 18): review (PMID 32362900)

Cell Ontology: CL:0000815
Papers: The CD83 Molecule - An Important Immune Checkpoint. Frontiers in immunology 2020 (PMID 32362900) | Fewer tumour-specific PD-1 + CD8 + TILs in high-risk Infiltrating HPV - HNSCC. British journal of cancer 2020 (PMID 32616847) | Pneumococcal Extracellular Vesicles Modulate Host Immunity. mBio 2021 (PMID 34253061)
